# Ovarian Epithelial Carcinoma

Organism: Homo sapiens
Source: Enrichr library GeDiPNet 2023
Set type: genes associated with a disease
Resource: http://gedipnet.bicnirrh.res.in/

Genes (44):
PTEN ABO RAF1 MDH2 PPP3CA TMT1B PALLD PALB2 ERBB2 CDKN2A MTMR14 KRAS TP53 PHF21A MIR145 BOD1L1 EHMT2 ATAD5 PTCH1 BRCA1 CHEK2 MIR17 CLDN7 SYNPO2 WNT4
SUFU RAD51C KPNB1 FOS BRCA2 USP32 STK11 GLRA3 RRAS2 GPX6 CDH1 MIR98 PTCH2 SOCS7 MIR376C RSPO1 SMAD4 STN1 AGER
